negative regulation of polynucleotide adenylyltransferase activity
Rattus norvegicus, Gene Ontology annotations

Any process that stops, prevents or reduces the frequency, rate or extent of polynucleotide adenylyltransferase activity.

Identifier: GO:1904246
Synonyms: down regulation of adenosine triphosphate:ribonucleic acid adenylyltransferase activity; down regulation of AMP polynucleotidylexotransferase activity; down regulation of ATP-polynucleotide adenylyltransferase activity; down regulation of ATP:polynucleotide adenylyltransferase activity; down regulation of ATP:polynucleotidylexotransferase activity; down regulation of NTP polymerase activity
Parent terms: is a negative regulation of catalytic activity; is a regulation of transferase activity
Aspect: biological process
Evidence codes: ISS sequence or structural similarity

Genes annotated directly (1):
- Zfp36 (zinc finger protein 36): involved in, ISS
